BHLHA9 (basic helix-loop-helix family member a9)
Homo sapiens, ChEA3 tissue library, retina

Content: genes co-expressed with the factor in samples of this tissue

Co-expressed genes (300):
PDCL2P2, BARX1, RP11-566K19.9, RARRES2P9, RP11-349F21.1, DRD5P1, RP11-797H7.6, RP3-336K20__B.2, RNF10, RP11-331N16.1, AC018696.4, CH17-333M13.2, CH17-13I23.2, CTB-186H2.2, RAB5B, GTSF1L, PIK3CB, RAPGEF1, SEMA4D, ZNF213, CTC-575C13.4, MCAM, YPEL5, MRGPRD, PSG2,
PLAGL2, UBB, DUXAP4, IL5, FAM117A, OCRL, EP300, KDM6B, AC023449.2, DOLPP1, SIK3, SNRPCP10, MAP3K9, TRPS1, MRAS, NR4A1, NOP9, BRSK1, MAJIN, KCTD13, RUBCN, U82695.5, RBP7, DASS-23B5.2, OR5M2P,
MAFA, ADM, FAM131C, RP11-267M23.5, IGKV3D-34, RP11-213L8.1, RP11-586D5.3, OSBP, RP11-326A19.2, TESK1, ZDHHC18, RNF149, RP11-1166P10.8, DEFA8P, CREBBP, RP11-496I2.8, ERO1B, PHF1, TRBJ1-6, PHOSPHO1, UBE2O, LITAF, RP11-138A23.1, KCNK13, ZDHHC3,
MGAT2P2, CCL17, NOMO3, OR2AO1P, CNN3P1, PDE4A, FGF7P1, IGHV3-57, AC079781.5, MTCO2P11, MBD6, TRAPPC14, MARK4, PIK3C2A, IGKV1OR2-11, IGKV1OR2-9, YBX2, DRD5P2, RXFP3, ZNF768, SUMO2P5, STAU1, PKNOX2, KIAA1191, NFATC2,
ARF1, PRR14, RHOXF1P1, SHTN1, HCN4, DUX4L18, RP11-278I4.1, KRTAP10-8, PSMD11, MKX, LARP1, CEBPG, ANKRD40, CBX4, ETF1, SP5, TBXT, OVOL2, SLC1A4, RP13-266I11.1, AC004129.7, GSC2, TBKBP1, HECA, CHAC1,
RP11-318G8.1, RP3-432I18.1, SLC7A1, SIRPA, MAP3K10, DUSP8, XPO7, FGF21, AC005722.4, DERL3, CTD-2017D15.1, APOA5, PPP2R5B, ARHGEF2, RP4-724P12.1, ABHD17AP9, CFC1B, TAF3, ZCCHC14, CHCHD2P1, ERC1, ISCA1P4, MLF2, TNPO2, AC079776.6,
ADAMTS17, SEC16A, ZNF275, TP53BP2, UBQLN1, MIEF1, SPESP1, NAA30, BRD4, CEBPA, ZBTB21, DUX4L26, KRTAP5-1, KRTAP5-2, RNF4, DUX4L19, STX12, NRDC, ATF3, RPS18P1, RP11-244K5.6, ILRUN, NPPC, PCDH1, ISM2,
STK40, TMEM131, USP7, MSX1, GFOD1, CNOT6LP1, SYVN1, OXCT2P1, MTCO2P22, CTH, BMP8A, FAM90A16, CCSER2, CHST1, SMAP1, RP11-328P23.3, VPS26B, GCH1, LSM12, TMEM248, PTP4A2, MTCO3P27, ZNF280B, UPF1, MYPOP,
HSFY3P, NET1, GATAD2A, WIZ, NANOGNBP2, TADA2B, IGHE, APPBP2, RP11-54O7.10, ABITRAMP1, PDXDC1, SPPL3, RP11-147K6.1, PREB, MSMO1, MCOLN1, SLC22A14, PROSER1, LMO4, PABPC1P5, DRD2, POLR2A, SEL1L, TSG101, PTCHD3,
DNAJB2, GS1-345D13.1, MAST2, LASP1, KDM4E, UBE4A, AP2A2, DGAT2L7P, SEC23B, AC255361.1, RIMOC1, KB-1042C11.1, AC017080.1, DRD5, VPS37C, RP11-62C3.10, GRID2IP, AC004987.10, SMARCA4, ARL8A, GALR2, SRXN1, NUP214, F8A3, PRPF8,
CABLES2, ADGRL1, CDR2L, RP11-234P3.4, COX6B1P2, MAP1LC3A, TPM3, COX10, SAMD4B, SP2, RP11-5G18.2, SNX33P1, SLC25A23, IMPA1P1, SREBF2, GRPEL2, NCK2, ASNS, UTF1, MSX2P1, INSIG1, AL034550.1, RP11-529A4.9, KMT2B, CTBP2P6,
NPTX2, PEA15, HID1, KCTD2, SIX2, BICD2, FAM219A, HUWE1, FAM193A, SDR39U1, PNLDC1, DUX4L16, GSK3A, FAM90A7, TOB2, CIZ1, CD55, HIVEP3, ADORA2A, RP11-4K3__A.3, FAM90A27P, GALR3, SUSD6, CACNG3, RPL36AP53
